Mesomycoplasma hyorhinis HUB-1: curated Gene Ontology annotations
Source: UniProt-GOA
Evidence codes: EXP inferred from experiment

cell surface (cellular component, GO:0009986)
- eno (Enolase): located in, EXP PMID:35337383
